Gene set: GOBP_APOPTOTIC_SIGNALING_PATHWAY
Species: Homo sapiens
Database: MSigDB 2026.2.Hs, GO biological process
Description: apoptotic signaling pathway
Exact source: GO:0097190

Members (524):
ABL1, ACAA2, ACKR3, ACSL5, ACVR1, ACVR1B, ACVR1C, ADCY10, ADORA1, AEN, AGT, AGTR2, AIFM1, AKT1, ANP32A, ANXA6, APAF1, APEX1, APP, AR, ARHGEF2, ARL6IP5, ARMC10, ASAH2, ATAD5,
ATF2, ATF3, ATF4, ATM, ATP2A1, ATP2A3, BAD, BAG3, BAG5, BAG6, BAK1, BAX, BBC3, BCAP31, BCL10, BCL2, BCL2A1, BCL2L1, BCL2L10, BCL2L11, BCL2L12, BCL2L14, BCL2L2, BCL3, BCLAF1,
BDNF, BECN1, BEX3, BID, BIK, BIRC2, BIRC3, BIRC6, BLOC1S2, BMF, BMP4, BMP5, BNIP3, BOK, BRCA1, BRSK2, BTK, CA3, CARD8, CARD9, CASP1, CASP2, CASP3, CASP4, CASP6,
CASP7, CASP8, CASP8AP2, CASP9, CAV1, CCAR2, CD24, CD27, CD38, CD40LG, CD44, CD70, CD74, CDIP1, CDKN1A, CDKN2A, CDKN2D, CEBPB, CFLAR, CHAC1, CHEK2, CIB1, CIDEB, CLEC7A, CLU,
COA8, CRADD, CREB3, CREB3L1, CRIP1, CSF2, CSNK2A1, CSNK2A2, CTNNB1, CUL1, CUL2, CUL3, CUL4A, CUL5, CX3CL1, CX3CR1, CXCL12, CYCS, CYLD, CYP1B1, DAB2IP, DAP, DAP3, DAPK1, DAPK2,
DAPL1, DAXX, DDIAS, DDIT3, DDIT4, DDX3X, DDX47, DDX5, DEDD, DEDD2, DELE1, DEPTOR, DIABLO, DIDO1, DNAJA1, DNAJC10, DPF2, DYRK2, E2F1, EIF2AK3, EIF5A, ENO1, EP300, EPHA2, EPO,
ERBB3, ERN1, ERN2, ERO1A, ERP29, FADD, FAIM, FAIM2, FAM162A, FAS, FASLG, FASTK, FBH1, FBXO7, FBXW7, FCGR2B, FEM1B, FGA, FGB, FGF2, FGFR3, FGG, FHIT, FIS1, FNIP2,
FXN, FYN, FZD1, FZD9, G0S2, G2E3, GABARAP, GATA1, GATA4, GDNF, GGCT, GHITM, GNAI2, GPER1, GPX1, GRINA, GSDME, GSK3A, GSK3B, GSKIP, GSTP1, GZMK, HERPUD1, HGF, HIC1,
HIF1A, HINT1, HIP1, HIP1R, HIPK1, HIPK2, HMGB2, HMOX1, HRK, HSPA1A, HSPA1B, HSPB1, HSPE1, HTRA2, HTT, HYAL2, HYOU1, ICAM1, IER3, IFI16, IFI27, IFI27L1, IFI27L2, IFI6, IFNB1,
IFNG, IGF1, IKBKE, IKBKG, IL10, IL12A, IL1A, IL1B, IL6R, ING2, ING5, INHBA, INS, ITGA6, ITGAV, ITM2C, ITPR1, JAK2, JMY, KDM1A, KLF4, LAPTM5, LCK, LGALS12, LGALS3,
LRRK2, LTA, LTB, LTBR, MADD, MAGEA3, MAP2K1, MAP2K4, MAP2K5, MAP3K5, MAPK7, MAPK8IP2, MARCHF7, MAZ, MCL1, MDM2, MDM4, MIF, MIR132, MIR133A1, MIR142, MIR146A, MIR15A, MIR16-1, MIR17,
MIR186, MIR195, MIR199A1, MIR19A, MIR21, MIR210, MIR221, MIR222, MIR26B, MIR27B, MIR29B1, MIR449A, MIR92A1, MLLT11, MMP2, MMP9, MOAP1, MPV17L, MSH6, MSX1, MUC1, MUL1, MYBBP1A, MYC, NACC2,
NCK1, NCK2, NFE2L2, NFKBIZ, NGF, NGFR, NHERF1, NHSL2, NKX3-1, NLRP1, NME1, NME5, NOC2L, NODAL, NOL3, NONO, NOS3, NR4A2, NRG1, NRP1, NUPR1, OPA1, P2RX4, P2RX7, P4HB,
PAK2, PARK7, PARL, PARP1, PAWR, PDCD10, PDCD5, PDCD6, PDE3A, PDK1, PDK2, PDPK1, PEA15, PELI3, PF4, PHIP, PHLDA3, PIK3CB, PINK1, PLAUR, PLSCR3, PMAIP1, PML, POU4F1, POU4F2,
PPARD, PPARG, PPEF1, PPEF2, PPIA, PPIF, PPP1R13B, PPP1R15A, PPP2R1B, PPP2R5C, PRELID1, PRKCA, PRKCD, PRKDC, PRKN, PRNP, PRODH, PSMD10, PSME3, PTGIS, PTGS2, PTH, PTPMT1, PTPN1, PTTG1IP,
PYCARD, PYCR1, QARS1, QRICH1, RACK1, RB1, RELA, RET, RFFL, RHOT1, RHOT2, RIPK1, RIPK3, RNF183, RNF186, RNF34, RNF41, RPL26, RPS27L, RPS3, RPS7, RRP8, RTL10, S100A8, S100A9,
SCG2, SCN2A, SCRT2, SELENOK, SELENOS, SEPTIN4, SERPINE1, SET, SFN, SFPQ, SFRP1, SFRP2, SGMS1, SGPL1, SH3RF1, SHH, SIAH1, SIAH2, SIRT1, SIVA1, SLC25A5, SLC35F6, SLFN12, SMAD3, SMAD4,
SNAI1, SNAI2, SNW1, SOD1, SOD2, SP1, SP100, SPI1, SRC, SST, SSTR3, ST20, STK11, STK24, STK25, STX4, STYXL1, SYK, SYVN1, TAF6, TAF9, TAF9B, TCF7L2, TERT, TFPT,
TGFB1, TGFB2, TGFBR1, THBS1, TIMM50, TLR4, TLR6, TM2D1, TMBIM1, TMBIM6, TMC8, TMEM102, TMEM109, TMEM117, TMEM14A, TMEM161A, TMEM238L, TNF, TNFAIP3, TNFRSF10A, TNFRSF10B, TNFRSF12A, TNFRSF1A, TNFRSF1B, TNFRSF25,
TNFSF10, TNFSF11, TNFSF12, TNFSF14, TNFSF15, TOPORS, TP53, TP53BP1, TP53BP2, TP63, TP73, TPD52L1, TPT1, TPT1P8, TRADD, TRAF1, TRAF2, TRAF5, TRAF7, TRAP1, TREM2, TREX1, TRIAP1, TRIB3, TRIM32,
TRIM39, TXNDC12, UACA, UBB, UBE4B, UBQLN1, UNC5B, URI1, USP28, VDAC2, VNN1, WFS1, WNT1, WNT16, WNT5A, WWOX, XBP1, YBX3, ZDHHC3, ZMYND11, ZNF205, ZNF385A, ZNF385B, ZNF622
